pha-4 (Defective pharyngeal development protein 4) (part 1 of 2)
Caenorhabditis elegans, UniBind robust binding sites

Method: ChIP-seq peaks with a well-placed motif match, within 500 bases of a transcription start site

Genes with a site, most supported first (5769):
Y92H12BM.1, Y92H12BR.7, F47G6.t1, F47G6.6, tub-2, Y71G12A.5, cdk-7, dot-1.1, Y54E10A.25, Y54E10A.26, Y54E10A.27, nol-58, zip-4, rpl-13, azin-1, tent-5, unc-94, T09B4.5, T09B4.21, R10A10.3, K02F2.11, lin-28, rbpl-1, lem-3, lin-53,
nra-2, C16C2.7, C16C2.8, dpsm-1, mrpl-28, F53C3.6, F41C3.8, cdc-14, sls-2.1, gldi-2, alfa-1, C08B11.11, C08B11.13, jun-1, wee-1.3, 21ur-12807, vgln-1, gsox-1, npp-3, top-2, lec-1, cup-14, ndub-8, Y39G8B.2, mes-2,
nurf-1, unc-52, Y46E12BL.9, Y22D7AL.t3, Y22D7AL.t4, Y22D7AL.17, Y53G8AR.10, lec-4, M88.10, madf-11, C05D2.14, alh-9, cct-6, frm-2, T04C9.10, rpl-21, C14B9.10, C14B9.12, ZK632.10, ZK632.11, rde-4, cox-14, C18D11.3, kel-3, cdk-5,
W06F12.5, mrpl-55, rpl-15, K11H12.8, rbm-39, atg-3, Y55F3AR.2, cct-8, Y55F3AR.4, trap-3, Y38F2AR.16, Y38F2AR.17, Y54G2A.40, F28E10.1, vha-8, C17H12.2, C17H12.33, D2024.14, czw-1, F20D12.12, lin-49, C53D6.6, ZK593.13, ZK593.14, fkb-1,
F36H1.13, enpl-1, imp-2, nspg-9, dld-1, LLC1.120, 21ur-15504, 21ur-6987, Y57G11C.1146, Y57G11C.t1, 21ur-6217, 21ur-12336, 21ur-7052, 21ur-14503, 21ur-9109, 21ur-7423, 21ur-8609, rom-4, nhr-202, nhr-201, tnt-4, C14C11.9, xpo-1, uvs-1, ZK742.8,
H24G06.2, F58E6.15, sec-61.G, T04C12.27, T04C12.29, tmed-10, F56H9.2, C34B4.2, B0365.10, cyn-7, bath-36, Y75B12B.16, Y39B6A.43, linc-81, ipla-3, immt-1, T14G11.6, F52B10.8, F52B10.9, F52B10.22, gcc-1, C15C7.12, F28B4.8, F47B7.12, F35A5.8,
dhhc-10, act-4, C54H2.10, C54H2.11, cdf-1, K11G12.6, tsp-16, F01E11.20, F40B5.2, tag-123, H35N09.1, H35N09.2, ajm-1, H08J11.t3, H08J11.3, tsp-21, C17G1.9, C17G1.11, ZC506.1, D1053.7, sma-5, F17E5.2, T14G8.3, sym-4, rbg-1,
Y48G8AL.19, ubc-3, trap-1, edc-4, unc-89, rpl-24, rps-10, D1007.20, 21ur-11631, D1007.22, zipt-11, F59A3.7, F59A3.14, ubl-5, npp-7, unc-40, T08B2.t1, T08B2.13, T08B2.14, bag-1, T10B11.6, let-522, M05B5.7, M05B5.9, T28F4.7,
C26C6.13, T28B8.1, rpl-23A.2, pabp-2, vps-72, F46A9.10, eat-16, Y106G6E.7, ska-1, Y106G6H.16, F59C6.15, F59C6.19, mafr-1, C15C6.3, pri-2, W02D9.2, vps-25, Y18D10A.4, rpl-31, sac-2, scpr-1, gpap-1, F47G4.10, F47G4.13, K05C4.7,
kin-1, cyn-5, lin-42, F39E9.10, rpn-11, citk-2, F09E5.9, pkc-3, F09E5.22, sls-2.2, C17C3.23, phb-2, nmgp-1, F13H8.2, F31E8.10, F31E8.21, znf-598, pcrg-1, mrpr-1, aka-1, ubc-6, chst-1, C41C4.9, C41C4.11, C41C4.15,
W01C9.6, iff-2, col-38, rpl-5, F54C9.15, F54C9.16, F54C9.17, F07H5.5, chmp-7, T24B8.3, T24H10.11, aqp-10, bath-38, F52H3.11, daf-19, F33A8.11, aars-1, rga-1, B0334.16, din-1, F07A11.10, F07A11.15, Y38F1A.11, F18A11.12, Y48C3A.20,
Y48C3A.25, tbc-14, citk-1, agl-1, pfs-2, mir-5595, mog-4, arp-1, Y53F4B.54, 2RSSE.8, pat-4, orai-1, Y119D3B.12, mrpl-45, Y22D7AL.6, rbc-2, ndua-8, Y54F10AM.15, H19M22.7, tufm-1, C34C12.8, C46F11.7, C46F11.8, F26A1.1, wip-1,
disl-2, T24G10.2, C05D2.12, C05D2.13, C05D11.13, lin-36, F44B9.11, K06H7.2, C14B9.11, F10E9.13, F10E9.15, C04D8.3, hipr-1, ZK637.14, C07A9.14, dao-6, epg-6, ran-1, dkc-1, K01G5.11, K01G5.12, W05B2.8, Y48A6B.3, fipr-17, crh-1,
zip-1, gldi-8, hut-1, mrg-1, spcs-2, rbm-7, ZK1010.8, W06F12.8, cox-6C, grld-1, F29C4.9, rps-24, kgb-1, T07A9.12, 21ur-12468, mak-2, rps-28, Y41D4A.4, Y41D4A.6, hrpu-2, eel-1, slmp-1, rpl-7A, set-21, Y24D9A.9,
T22B11.8, 21ur-1860, 21ur-3329, 21ur-4713, 21ur-6602, 21ur-10289, 21ur-987, 21ur-14959, 21ur-8307, 21ur-10778, 21ur-13537, M03D4.76, Y73B6BL.282, Y73B6BL.284, ZC477.15, his-61, his-62, Y42H9B.6, sph-1, mir-4920, isp-1, islo-1, F42G8.16, nhr-66, nucl-1,
K07H8.14, T26A8.6, snrp-3, C33D9.13, F44D12.17, F44D12.18, F40F11.3, F40F11.6, ZK792.10, T12G3.4, hsb-1, let-99, dli-1, exos-4.1, tin-9.2, gcl-1, vamp-8, 21ur-12025, 21ur-6579, 21ur-7913, Y37A1B.330, 21ur-205, 21ur-3021, 21ur-3628, 21ur-13754,
21ur-12788, 21ur-2599, 21ur-14718, 21ur-10250, 21ur-9510, 21ur-794, 21ur-4785, 21ur-3785, 21ur-8973, 21ur-10638, 21ur-8271, 21ur-9245, Y105C5A.1268, Y105C5A.1272, Y105C5B.19, 21ur-8660, 21ur-6651, Y65A5A.t1, Y65A5A.t2, Y65A5A.25, tsr-2, eelo-2, atgp-1, nhr-58, nhr-83,
nhr-182, nhr-228, hsp-6, C37H5.5, C37H5.15, C37H5.16, C37H5.13, cpi-2, seip-1, R01B10.7, snb-1, F09G2.2, F09G2.14, F26D11.16, atg-18, sulp-8, T06E8.6, F25D1.10, F25D1.11, plrg-1, F47G9.4, F38B7.3, F38B7.17, syx-5, F55A11.1,
mir-87, F10C2.11, F28C1.14, C34B4.11, C50B8.4, tag-65, ccz-1, F53C11.5, fib-1, mut-15, T23F1.t1, T23F1.t2, T23F1.8, T23F1.9, rpl-38, W08G11.6, pus-1, ctps-1, Y17D7C.3, fkb-6, F31D4.2, dve-1, lgl-1, snx-1, Y102A11A.15,
rpl-11.2, AH9.7, linc-78, mir-73, T24D8.11, T24D8.14, K02E10.4, K02E10.6, T03G6.5, T03G6.6, T03G6.t1, C14A11.9, F53B3.3, M02F4.t1, M02F4.t2, M02F4.12, F28B4.4, sax-1, R11G1.2, vha-12, W01H2.8, dgk-2, H28G03.8, C25F6.10, C25F6.12,
C25F6.14, C25F6.15, R07E4.3, R07E4.5, hsp-3, T13C5.6, C14F11.14, F14B8.13, B0403.9, 21ur-14279, C34D10.1, M02D8.3, F47E1.9, F47E1.15, C35B8.3, memb-1, ZK899.2, C11E4.12, nhx-5, W02H3.t1, hst-2, pek-1, myo-2, T18D3.10, T18D3.13,
T18D3.14, C53C7.t1, C53C7.t2, pab-2, F54B11.5, cytb-5.1, linc-54, eor-2, wshc-2, T04C10.8, T04C10.9, C27C12.1, C27C12.4, F20D1.3, F46F2.12, taf-3, T01C8.9, T20F7.1, ptrn-1, mdt-1.2, C36E6.2, gsa-1, tag-96, Y39G10AR.11, fbp-1,
W10C8.6, pcaf-1, lpd-3, Y47G6A.3, larp-5, unc-11, D1007.15, Y119C1B.10, lmd-2, Y119C1A.1, lfe-2, erp-44.1, tom-1, tns-1, let-391, T27A3.9, T27A3.12, pqn-21, rplp-2.1, asd-2, cerk-1, VF15C11L.1, VF15C11L.2, unc-14, K10D3.4,
F13G3.10, C26C6.12, D2005.9, C54G4.7, T28B8.11, 21ur-11977, slc-25A42, cfim-1, rsbp-1, tspo-1, ile-1, K02A11.6, K02A11.9, F26E4.7, F26E4.17, C03C11.6, C03C11.7, R13H8.5, tba-2, W08E3.5, Y40B1A.5, Y87G2A.19, Y87G2A.1, Y87G2A.18, mir-1824,
dnj-29, ndua-2, bath-40, rpt-4, nfyc-1, scc-2, mir-72, lido-7, col-72, nta-1, ZK546.18, F33G12.t1, dsh-2, cgt-3, egl-44, T25D10.4, rsp-5, snr-3, F31E8.7, F31E8.18, egl-27, C04A2.15, ceh-38, malt-1, aqp-1,
F32A5.8, R153.5, T01H3.9, dbt-1, F35C11.2, F35C11.4, hel-1, hgap-2, K08F8.11, T24B8.12, 21ur-14806, T24B8.22, T24H10.1, aakg-5, mdt-22, clpp-1, myrf-1, F59B10.7, ccm-3, M106.6, gst-5, F37H8.6, pigm-1, B0491.6, C44C11.t2,
hpr-17, F32A11.1, pqn-27, hmg-1.1, Y48B6A.18, Y48B6A.21, eif-3.B, lec-6, T19C3.11, Y119D3B.26, fbxa-79, mir-229, Y54F10BM.9, H19M22.5, H19M22.9, F45H7.t1, lias-1, M01F1.4, mrpl-35, wdr-5.1, R13G10.5, ccdc-47, T23F11.7, T23F11.10, nonu-1,
F26F4.14, smcr-8, C45G9.6, dnj-24, F09F7.6, C18F10.7, hmg-1.2, txdc-9, mrps-17, T26A5.10, lim-8, F28F5.4, ogt-1, yju-2, fahd-1, C06G4.t1, C06G4.7, F10E9.11, C04D8.5, F22B7.9, F22B7.t4, B0303.7, sma-2, F44E2.7, pir-2,
baf-1, ZK1128.10, cnk-1, unc-69, ostf-4, klp-7, K11D9.7, fbxb-85, hex-3, athp-1, rsa-2, Y47D3A.33, tba-7, T28D6.10, T28D6.13, T28D6.15, Y47D3B.22, linc-87, scav-3, epc-1, Y111B2A.12, Y111B2A.34, ZK1010.10, Y76A2B.7, set-16,
drr-2, lit-1, Y38C1AA.1, C54E4.4, mdf-2, nduv-3, Y94H6A.5, manf-1, W08E12.7, hrpa-1, nape-2, 21ur-14903, nape-1, W02C12.4, M01H9.3, nhr-104, 21ur-10967, 21ur-10792, W03F8.4, 21ur-11244, 21ur-8766, 21ur-7508, 21ur-1357, T19E7.23, 21ur-1601,
21ur-10812, 21ur-7685, C45E5.53, B0350.t1, 21ur-5229, 21ur-3644, B0350.73, zen-4, M03D4.78, Y73B6BL.29, 21ur-8832, 21ur-11602, T05A12.3, T05A12.4, deb-1, imp-3, cdgs-1, C26B2.13, C18F3.11, his-31, his-32, pdtf-1, T26A8.4, klp-11, F20C5.11,
spr-2, rad-54.L2, coa-4, T20D3.14, 21ur-14817, C24F3.2, C24F3.7, ced-5, F01D4.5, C02F4.9, dnc-1, lsm-7, mogs-1, F13H10.8, F13H10.10, F13H10.11, rps-5, mbf-1, nse-4, F12F6.15, T12A7.6, T12A7.12, T12A7.2, par-5, M117.3,
M117.11, M117.12, F20B10.9, wdr-46, 21ur-5244, 21ur-1715, 21ur-3913, 21ur-4392, 21ur-3394, 21ur-3514, 21ur-9298, 21ur-13069, 21ur-11738, 21ur-6376, 21ur-9668, 21ur-12204, 21ur-15649, rpl-18, rpl-29, lin-66, Y37A1B.331, Y37A1B.336, mir-52, Y37A1B.333, Y37A1B.335,
ccar-1, 21ur-4363, 21ur-14927, 21ur-9380, 21ur-11836, 21ur-6681, Y41E3.8, ntl-11, Y116A8C.29, nas-6, nhr-98, sti-1, wrb-1, Y50D4A.4, Y75B7AR.1, hsp-16.2, hsp-16.41, ckb-4, nhr-56, nhr-225, Y73C8B.2, arrd-19, arrd-21, F59B1.8, nhr-57,
C10F3.15, F17A9.4, W06H8.15, F13H6.13, F13H6.16, hpo-26, F44C4.11, ZC404.17, T19F4.3, twk-11, nhr-135, ZK742.4, cest-17, C16D9.11, vps-60, F36D4.9, K06A4.7, his-37, lea-1, T06E8.2, B0024.18, Y22F5B.1, F22E12.9, F22E12.10, F22E12.12,
F25D1.5, ceh-22, C05A2.2, F46F3.6, F46F3.10, F46F3.15, F46F3.23, gcy-33, F57F5.t1, F57F5.7, dpy-30, ZK863.11, rpl-28, mrpl-49, T16G1.18, C06B3.7, ric-7, ret-1, W06A7.6, txt-12, Y75B12B.11, Y75B12B.12, pqn-71, fbxa-69, F54B8.4,
srr-3, F09C6.11, F09C6.12, E01B7.2, Y39B6A.5, F28C10.3, ZC13.1, tbc-11, pifk-1B, zfp-3, acly-1, ceh-39, T26C11.10, vha-15, aakg-4, T01B6.8, T01B6.9, mir-74, T24D8.16, fox-1, cgef-1, ZK816.1, ZK377.13, C52B9.4, aps-2,
asb-2, F46H6.8, F46H6.7, F46H6.9, F46H6.12, spr-3, T13H2.7, T13H2.9, C46C11.5, T07F12.4, C42D8.t1, C42D8.14, C31H2.7, C31H2.13, H28G03.2, Y34B4A.7, C25F6.11, C25F6.26, C54G7.16, rgs-6, C41G11.15, klp-13, T07H6.t2, T28B4.t1, T28B4.14,
mdl-1, C53B7.3, F46H5.2, epg-7, K08A8.6, K08A8.20, K08A8.28, K08A8.4, K08A8.8, C14F5.10, C14F5.11, F22F1.t5, F22F1.t6, K02A6.3, F41D9.t3, sdha-1, D2021.5, D2021.6, F12D9.t1, F12D9.t6, F12D9.13, F12D9.18, R04E5.t4, R04E5.t5, R04E5.16,
tmbi-4, lec-7, unc-115, F09B9.t2, git-1, mboa-7, F58A3.6, C03A3.7, sdc-2, rsd-3, F57G12.13, F57G12.6, F57G12.12, srdf-2.2, scd-1, R01H5.t1, R01H5.2, H36L18.5, C02B4.t2, C02B4.8, F02C12.1, linc-34, unc-84, F55F3.5, K02B9.6,
C04C11.16, C04C11.21, F54E4.11, F54E4.14, C18B12.4, C18B12.9, C18B12.14, ucr-2.2, Y15E3A.5, Y15E3A.8, Y15E3A.13, F47C8.4, zipt-7.2, H13N06.9, H13N06.10, H30A04.10, ZK678.t1, ZK678.11, K08B5.2, C36E6.11, wwp-1, Y65B4BR.10, Y18H1A.11, Y18H1A.8, Y18H1A.9,
Y18H1A.16, ZC123.5, Y48G8AL.13, spe-15, mab-20, Y71G12B.2, Y71G12B.32, egl-30, trpp-10, Y71G12A.4, did-2, W03D8.2, W10C8.8, W10C8.12, W10C8.4, rpl-10a, Y71F9AL.9, Y71F9AL.19, Y71F9AL.20, arx-7, vbh-1, mrpl-17, rom-5, F25F1.3, F25F1.4,
T03F1.11, cdc-6, acin-1, T03A1.5, ZK973.19, eif-3.H, C41D11.3, linc-91, M04F3.4, rpl-41.2, snf-1, dyf-1, mtm-1, hcp-6, let-630, F55A12.15, F55A12.16, frm-4, atp-3, F27C1.2, F27C1.16, F27C1.17, air-2, B0207.6, ari-1.1,
rps-17, ima-2, hrpk-1, K04F10.7, gly-2, F57B10.16, F57B10.18, F48A9.2, F48A9.5, lbp-5, F08B6.6, C37A2.t1, C37A2.8, idhg-2, hpo-11, ZK524.4, asic-2, dap-1, ndub-7, mce-1, wdr-23, capg-1, lsy-22, F27D4.12, pck-2,
T22C1.11, T22C1.17, rme-8, dhs-3, sod-2, T01H8.6, T01H8.7, cids-2, F36A2.7, F55H12.7, linc-84, T08G11.9, syx-7, rad-54.L, snx-3, T06D10.6, T06D10.5, ppfr-1, C17E4.16, C17E4.18, skr-1, C41G7.8, cri-1, K07A1.18, K07A1.10,
ikb-1, nhr-49, Y106G6D.8, clc-14, C34B2.9, H36N01.2, prel-3, abhd-11.2, nsph-1.2, dlk-1, T26E3.4, ndx-1, eif-6, pbs-2, W05B5.1, C01A2.1, W05H12.4, Y87G2A.16, agef-1, lagr-1, F49B2.8, eat-18, Y105E8B.15, ttm-5, mir-8186.1,
mir-8186.2, sptl-1, T04B8.5, alg-2, duxl-1, fbxa-4, usp-39, ZC239.6, btb-16, C16C8.t1, C16C8.t2, C16C8.24, R03H10.1, sco-1, ipla-1, lgc-27, tsn-1, F10G7.9, pgm-1, aagr-2, ZK546.20, C34F11.10, C34F11.11, C18A3.12, C18A3.14,
F10C1.t1, F10C1.16, linc-44, 21ur-12205, F59G1.14, F40H3.8, F40H3.16, C32D5.7, K10B2.4, T25D10.1, epg-5, gyf-1, mir-8192, sup-39, mir-1831, 21ur-14704, C15F1.14, mir-236, rpb-4, mtch-1, T01H3.3, K02C4.2, K02C4.8, ire-1, C41C4.16,
ran-3, C26D10.3, rnh-2, D2085.7, pyr-1, enol-1, gst-13, T26C5.3, wdfy-2, csa-1, dnj-20, cyp-13A2, R53.10, R53.4, psf-1, R53.9, R53.11, F52H3.6, mtcu-2, appg-1, C07E3.3, C07E3.14, tnc-2, F59B10.3, F59B10.8,
F59B10.6, R166.8, R166.9, C14A4.12, rsp-7, snu-13, M28.13, ptb-1, D2089.6, mix-1, R06F6.12, tceb-3, gskl-1, lir-3, rpn-9, T06D8.9, C05D12.8, F07A11.13, F07A11.14, coa-7, trr-1, C47D12.2, Y17G7B.8, sop-2, vps-2,
tiar-2, sup-6, F58G1.11, hphd-1, max-2, romo-1, mir-2215, E01G4.7, ndua-7, gst-24, ZK131.11, mcd-1, daf-5, smg-8, K10H10.12, F57C2.5, spat-1, W01D2.3, W01D2.7, W01D2.9, pole-4, nsun-5, metl-2, cmtr-1, Y53F4B.47,
spsb-1, attf-3, K10F12.7, F30H5.8, Y55B1AR.2, tag-267, arx-4, Y119D3B.23, fbxa-77, fbxa-76, fbxa-31, fbxa-33, ZC47.8, fbxa-37, Y82E9BR.3, Y82E9BR.27, Y82E9BR.30, mtg-1, W04B5.3, W04B5.5, 21ur-12499, feh-1, slc-30A9, gldi-9, Y71H2AM.6,
cox-6B, Y71H2AM.20, rilp-1, C32A3.5, rpl-3, snpc-3.4, dnj-16, smc-4, F35G12.7, sel-2, F10F2.12, nifk-1, T04A8.8, rpb-8, pcf-11, linc-2, srpr-2.2, R144.16, alh-1, srpr-2.1, dhs-9, ucr-1, ddx-15, ced-6, C05D2.15,
C05D2.16, C05D2.17, par-3, B0336.12, dlc-1, C09E7.4, T07E3.3, brc-2, sls-2.16, B0280.22, ndus-8, mir-2214, B0361.13, H14A12.3, akap-17A, C07H6.2, C18H2.7, ncl-1, ZK688.5, C29E4.11, K12H4.5, plk-1, C14B9.15, fbxl-1, C02F5.15,
tsp-2, knl-1, crn-7, F09G8.7, mig-10, F42H10.3, F42H10.16, pac-1, idpp-15, dnj-10, anmt-1, 21ur-13651, pde-2, R107.5, nhl-1, T26G10.1, unc-16, ZK1098.13, hlh-11, C15H7.4, C07A9.9, mog-1, ZK1128.7, ZK1128.9, mev-1,
jmjd-4, spp-1, enu-3.1, smrd-1, atx-2, swt-4, Y39A1A.21, Y39A1A.22, W09D10.5, sls-2.14, smc-3, mib-1, gly-9, T28D6.t2, Y47D3B.15, Y47D3B.16, Y47D3B.20, Y47D3B.23, C24H11.2, C24H11.t1, C24H11.13, wah-1, Y56A3A.33, tat-1, arx-5,
epg-3, F54F12.6, gly-5, F56A8.3, Y76A2B.8, Y76A2B.9, act-5, hip-1, T05C7.9, hum-8, K11H12.t1, C09E9.1, nadk-1, tftc-1, ppgn-1, Y54G2A.52, mir-58.1, Y67D8A.6, zip-11, dyf-3, pdhb-1, ZC416.2, madf-9, smgl-2, clec-78,
hlh-30, F29B9.11, tat-2, 21ur-5162, 21ur-4047, 21ur-11954, 21ur-10569, 21ur-8678, 21ur-9276, 21ur-8225, 21ur-15300, C02B10.72, 21ur-6661, F41H10.4, hda-6, 21ur-11261, elo-6, 21ur-11141, F41H10.36, mir-228, 21ur-9498, 21ur-9840, T12E12.44, 21ur-2239, 21ur-14129,
21ur-8200, 21ur-14910, 21ur-7639, F26D12.99, 21ur-4099, 21ur-2427, 21ur-4721, 21ur-7646, 21ur-7216, 21ur-8922, 21ur-5484, 21ur-15064, 21ur-13885, C39H7.4, 21ur-1242, 21ur-3796, 21ur-15452, 21ur-6751, 21ur-206, 21ur-6898, 21ur-3108, 21ur-15284, 21ur-6936, rps-25, 21ur-2322,
21ur-14751, 21ur-10204, 21ur-7233, 21ur-7138, 21ur-5836, H16O14.77, ugt-20, 21ur-4109, 21ur-11431, 21ur-9826, cpi-1, 21ur-14443, 21ur-6515, 21ur-9673, 21ur-255, ugt-24, 21ur-7554, 21ur-14135, 21ur-14672, C49A9.6, acp-7, 21ur-13787, 21ur-3368, 21ur-1029, 21ur-1534,
21ur-9114, dnj-11, F38A5.2, dyci-1, C17H12.34, 21ur-13576, 21ur-14532, 21ur-14924, 21ur-14312, 21ur-8870, C05B10.15, C05B10.19, C05B10.21, ZC477.19, 21ur-14731, srlf-7, C42D4.17, gstk-2, F42C5.14, F42C5.16, mob-3, valv-1, B0496.13, his-59, his-60,
F49E8.6, F32E10.10, nrde-4, C08G9.9, tag-322, mvb-12, erp-44.2, C06A6.14, arp-11, sax-7, C07G1.15, serp-1.2, D2096.5, praf-3, nap-1, hyl-1, cyp-33E2, 21ur-15295, F42A9.17, F42A9.11, linc-126, cdc-50.B, 21ur-11617, T28C6.8, C53B4.3,
Y73F4A.2, C01F6.13, F49C12.12, smy-2, smy-1, nhr-34, dph-3, dcaf-1, 21ur-8796, mccc-1, prp-18, 21ur-13999, T13H10.13, T13H10.15, 21ur-14873, T13H10.8, T13H10.11, F13B12.3, C02F4.10, allo-1, ugt-54, R13.7, lgg-2, Y69E1A.13, mir-53,
M7.15, F22B3.16, F22B3.17, sec-24.1, F12F6.13, F12F6.14, mars-1, F38H4.3, ZK829.13, unc-22, T12G3.11, ddb-1, M18.6, 21ur-12373, rbd-1, T23F6.3, inx-6, mbk-2, prcc-1, C39E9.12, 21ur-15089, F09E8.11, mdt-9, Y62E10A.20, Y62E10A.23,
tbc-9, 21ur-1127, 21ur-3098, 21ur-11147, 21ur-11384, 21ur-3500, 21ur-6372, 21ur-6200, 21ur-12737, 21ur-7946, 21ur-10598, linc-60, 21ur-4914, 21ur-5224, 21ur-7809, 21ur-6973, 21ur-915, 21ur-1036, 21ur-5639, Y105C5B.1419, set-26, 21ur-276, 21ur-2763, dlat-2, C30H6.9,
rif-1.1, arid-1, lec-12, atg-9, nhr-212, nhr-131, trm-2A, tank-1, nhr-256, ZK697.16, T10B5.4, cct-7, T10B5.13, nhr-133, nhr-183, nhr-59, W02G9.t2, W02G9.7, gst-33, irg-1, srh-191, nhr-156, algn-5, Y45G5AM.9, nhr-125,
T28F12.4, cpg-8, R02F11.1, R02F11.7, adss-1, abhd-5.1, Y58A7A.5, Y58A7A.8, abu-8, C10G8.t1, C10G8.9, glb-5, vps-37, F26F12.17, F26F12.19, galt-1, aps-1, rpt-2, F29G9.10, W06H8.16, W06H8.12, W06H8.13, W06H8.14, W06H8.17, dmd-7,
K08B12.6, K08B12.8, F31F7.1, F13H6.9, bcl-11, F13H6.10, F13H6.24, acl-8, K04A8.11, fut-2, W02F12.2, W02F12.10, nhr-42, rpl-39, fau-1, C26F1.13, C26F1.14, F40A3.3, F26D11.12, sptl-2, myo-5, F52E1.15, F52E1.16, smk-1, B0507.2,
nhr-44, nhr-194, nhr-195, nhr-143, spas-1, inx-10, acl-14, E02C12.15, F36D4.11, nstp-10, K09G1.1, pqn-63, ztf-9, ZK287.11, clp-9, C50H2.16, K08H10.15, K08H10.16, gtnt-1, gna-1, srdf-3, nol-56, K07C5.11, cash-1, F29F11.11,
T28B11.11, F28H7.2, selt-1.2, F17C11.11, F17C11.16, act-3, K10D6.6, K10D6.10, pqn-70, cnb-1, F55C10.8, F55C10.9, F55C10.10, C55A6.10, C55A6.6, ccch-1, F38B7.15, F38B7.16, H12C20.7, npp-22, F55A11.6, F55A11.11, F55A11.10, F55A11.13, R13H4.10,
gtnt-38, nhr-206, nhr-154, ZK863.8, rskd-1, inx-11, W04D2.11, F45D3.8, lin-25, ZC455.1, ZC455.16, ZC455.t1, ZC455.14, ZC443.8, C44H9.9, C34D1.7, frm-10, slrp-1, C50B8.5, par-1, atfs-1, K02E11.13, F47B8.3, cyn-1, Y40H4A.3,
unc-112, W06A7.12, K08F9.4, nhr-151, C55A1.6, C55A1.7, T10C6.15, skr-3, F13A7.11, Y32B12B.2, F09C6.3, F09C6.14, efl-1, T19C9.8, fbxa-180, F31E9.3, F47H4.2, fbxa-134, phf-14, nhr-170, nhr-65, Y39B6A.37, reps-1, Y43F8C.3, Y43F8C.22,
pqn-94, F53H2.3, F48F5.6, dct-16, num-1, ife-2, hrg-11.4, R04A9.t1, mrp-2, F56F10.7, sec-22, stau-1, F49E7.t2, F49E7.4, ife-4, F56C3.t1, dhs-25, D1005.10, tts-1, F09E10.10, F09E10.14, peb-1, dhhc-9, R04B3.6, K02E10.10,
R11B5.t2, F52H2.13, kin-29, vang-1, F53B3.10, F53B3.11, F53B3.12, mai-1, F40F4.7, F11D5.10, F11D5.13, F47B7.2, K03C7.14, K03C7.4, ttr-48, ZC64.10, ZC64.11, ptp-4A2, acr-10, coel-1, C52B9.16, dpy-23, R160.8, F46H6.5, C07A12.19,
R08E3.6, R08E3.3, K05B2.2, K05B2.6, K05B2.9, hst-6, rga-8, Y34B4A.15, C41A3.8, C41A3.9, C25F6.27, dlg-1, set-20, W01C8.5, W01C8.13, gakh-1, puf-9, W06B11.7, W06B11.9, R07E4.8, R07E4.9, F22F4.9, C09B8.8, C09B8.18, C34H3.17,
W05H9.3, T07H6.t1, C56E10.3, C56E10.6, otpl-3, F14B8.6, C16E9.7, C16E9.18, F46H5.3, spp-3, coh-1, clik-2, ZK154.4, ZK154.5, eef-1A.2, R03G5.8, F45E1.9, F45E1.13, C18A11.1, C02B8.6, F22F1.6, F22F1.9, M60.4, M60.11, F08F1.20,
F16F9.9, F16F9.13, F16F9.14, F53A9.7, 21ur-14115, C24A3.10, C24A3.11, C24A3.12, C24A3.14, F18G5.t2, T20B5.2, T20B5.4, T20B5.5, ZK899.t1, ZK899.9, ZK899.10, ZK899.12, nuc-1, 21ur-15476, 21ur-15001, F49E2.8, F15G9.t1, F15G9.t2, F15G9.8, F15G9.9,
gst-36, R07B1.18, F21G4.1, phf-34, sek-6, erd-2.1, nucb-1, C14H10.3, C14H10.6, ZC504.8, bet-2, suca-1, F47B10.12, F47B10.11, F59F3.10, clc-1, R08B4.10, C34F6.14, C34F6.17, snrp-40.1, ttyh-1, F42E11.6, F48C5.3, F48C5.5, F48C5.7,
F48C5.8, lin-14, T25C12.8, T25C12.9, trpp-9, linc-33, F52D10.10, smcl-1, nspa-9, lact-7, C40H5.14, mir-239.2, F57G12.11, E01G6.4, E01G6.6, E01G6.10, F17E5.6, tsct-1, atf-6, linc-142, abf-6, T14G8.5, K02A4.t1, K02A4.t2, K02A4.4,
K02A4.9, mir-54, mir-55, F09A5.11, F09A5.15, C49F8.8, C49F8.9, C29F7.2, rte-5, F02D10.t2, F02D10.11, R01E6.19, C40C9.8, C40C9.10, C04A11.t1, C04A11.8, adm-2, pix-1, ekl-5, K02B9.9, C04C11.6, F16B12.6, idhb-1, K04G11.1, M163.13,
M163.15, H01A20.2, H01A20.5, epn-1, sssh-1, F31F6.15, T10B10.8, piki-1, H30A04.12, ergi-3, F59D12.5, Y7A5A.1, serp-1.1, B0395.3, C30F2.2, C30F2.6, eat-17, mfsd-10, F10D7.5, nhr-1, C16H3.t1, cTel55X.1, Y74C9A.6, Y48G1C.12, Y48G1C.8,
duox-2, atm-1, F56C11.3, ztf-3, W04C9.2, W04C9.6, acs-13, F56A6.6, F56A6.7, Y65B4A.2, zfh-2, Y92H12BR.2, Y92H12BR.3, F37F2.2, F37F2.4, Y71G12B.31, Y71G12B.37, lsm-6, spe-48, spgt-1, abt-2, icp-1, Y39G10AR.9, mcm-4, Y39G10AR.32,
Y71F9AL.21, Y71F9AR.5, Y71F9AR.6, Y54E10A.11, clik-3, crn-1, Y47G6A.5, jmjc-1, smp-2, inx-12, scpl-3, anc-1, ZK973.11, ubr-4, ssb-1, acbp-1, F54D7.8, F54D7.9, imb-1, mfsd-13.1, pas-3, use-1, dhs-1, 21ur-11585, rpl-19,
21ur-12380, vha-10, xrep-4, F55F8.3, T19B4.8, T19B4.9, C32F10.4, stam-1, rnf-1, ints-1, oaz-1, ZK484.11, usp-5, nse-1, mir-1, T09B4.14, T09B4.17, tin-44, T05E7.1, C10G11.12, K04F10.1, san-1, ZC328.3, R10A10.1, ncbp-1,
rbx-2, acdh-3, mdt-18, uri-1, dad-1, tre-1, F57B10.17, hrpf-1, W01A8.8, prpf-4, K10D3.10, pfd-6, srd-53, F13G3.6, F13G3.7, F13G3.15, scav-6, T23G11.7, F27D4.11, drh-3, cyc-1, K04G2.14, tbcd-1, F02E9.1, F02E9.7,
axl-1, gon-2, tin-13, F29D10.6, F29D10.7, spd-2, F32H2.10, 21ur-14332, F36F2.1, ZK858.6, M04C9.3, F16A11.13, stl-1, sacm-1L, dut-1, aqp-9, K07A1.t1, K07A1.19, cel-1, npp-14, rpl-14, C16C2.5, K10C3.4, K10C3.9, K10C3.10,
inx-20, mom-4, lsl-1, strl-1, his-67, his-68, B0379.9, B0379.6, C25A1.17, ced-12, wts-1, T20F10.2, ned-8, 21ur-14951, tag-353, F25D7.9, F25D7.11, kin-3, mrpl-9, daf-16, H36N01.1, H36N01.4, spt-16, cpn-4, F46A8.1,
cdk-9, hxk-2, F11A6.11, T02G6.t1, T02G6.12, F58D5.12, F58D5.t1, F58D5.2, F14B6.t2, uba-2, pals-6, pals-14, F22G12.8, F17B5.1, Y40B1A.6, glp-4, gpi-1, W04A8.1, W04A8.9, hmg-6, F47G4.9, C49A1.14, uev-1, rrn-2.1, rrn-3.1,
gmeb-1, C23H3.9, B0432.10, T07D3.4, fbxc-33, F53A10.2, F47F6.11, fdgt-1, Y51H7BR.7, Y51H7BR.10, Y51H7BR.11, C52E2.4, C52E2.5, ZK1240.2, ZK1240.6, F43C11.7, enri-1, pqn-42, F22E5.13, Y47G7B.2, srpa-72, F08D12.12, nhr-119, F19B10.1, mth-2,
F35D11.4, pqn-35, F10G7.5, unc-85, F10G7.10, gst-6, vps-24, eif-1, C27D6.14, crh-2, C34F11.18, C34F11.15, ZK622.9, ZK622.4, ZK622.t1, ZK622.8, vhp-1, EEED8.2, mrps-16, lys-8, C17G10.12, spig-18, C17G10.14, dhs-6, zyg-1,
sam-4, F59E12.14, F59E12.17, K05F1.6, rbbp-5, tpp-2, C29H12.2, tat-4, F58F12.1, K03H9.6, atg-16.2, plpp-1.2, lido-16, toe-2, utp-20, F54H5.14, T19D12.2, H43E16.1, T14B4.3, F31E8.4, C04A2.16, hrpl-1, C44B7.t1, C44B7.15, F22D3.7,
sod-1, lst-6, lst-5, ZK1131.2, C27H5.2, acdh-12, F32A5.4, linc-125, C30G12.9, cnep-1, hsp-4, msra-1, D1022.4, ZK1290.5, ZK1290.22, R07G3.14, nhx-2, B0495.11, cpna-2, B0495.20, cepr-104.2, DH11.5, pgp-11, ltd-1, rpl-10L,
ints-11, M110.10, F14E5.2, F22B5.11, F22B5.12, zyg-9, taap-1, T13H5.1, F54C9.3, sphk-1, mak-1, K08F8.12, F07H5.13, rer-1, F46C5.9, ddx-19, T07D4.5, B0457.14, B0457.18, T21B10.4, set-17, szy-20, F37B12.13, T24B8.10, sec-5,
pir-1, sym-2, sdhb-1, cup-15, chch-3, M176.15, M176.5, nhr-19, Y53C12A.3, Y53C12B.8, Y53C12B.9, cyp-13A1, T10B9.14, cyp-13A5, R53.5, T09F3.4, eif-2A, M106.8, M106.3, let-858, sdhd-1, ilkp-1, nuo-1, rpl-36A, C09H10.11,
C09H10.13, C09H10.5, F40F8.11, B0491.t1, B0491.t2, B0491.11, nduf-11, C33B4.7, C33B4.8, dnj-13, F54D5.18, F54D5.22, F54D5.5, F54D5.20, F54D5.21, ZK20.9, F43G6.3, F43G6.16, mir-42, mir-43, mir-44, ZK930.12, Y17G7A.2, ippk-1, Y17G7B.17,
Y57A10A.14, pqn-87, mir-4806, tag-281, Y46G5A.15, F58G1.12, cyd-1, Y81G3A.1, gcn-2, mecr-1, E01G4.3, mir-4929, lin-38, C01B9.1, C01B9.7, anr-12, C01B9.5, sre-48, kbp-3, 21ur-11165, vnut-1, C38C6.t1, C38C6.9, pals-24, hpo-29,
F30H5.4, B0353.1, fem-2, tag-266, C24A1.6, pat-12, F23H11.5, bra-2, fbxa-59, fbxa-29, fbxa-80, fbxa-19, Y67D2.2, eelo-1, Y22D7AR.6, Y22D7AR.2, fbxa-13, frl-1, C39B5.16, fbxa-219, 21ur-11898, 21ur-10824, nhr-121, gpa-17, ppfr-4,
Y71H2AM.11, Y71H2AM.12, cest-25, Y55D5A.1, H06I04.11, H06I04.12, H06I04.13, 21ur-12980, rpl-37.2, pitp-1, mrps-31, gsr-1, madf-8, pdi-1, C36A4.12, 21ur-13952, T02C12.6, T02C12.7, wht-3, C16C10.4, rnf-121, srpr-1.2, F25F2.4, M88.9, M88.11,
idhg-1, sel-5, wdr-48, T04A8.17, acy-1, F17C8.10, B0393.9, arx-6, tost-1, C35D10.18, F26F4.5, C26E6.13, C26E6.14, C45G9.2, C45G9.11, grwd-1, rbm-42, K10D2.10, prmt-5, gop-1, sumv-1, F52C9.t1, F52C9.10, W03A5.2, Y32H12A.8,
W03A5.8, skpt-1, F48E8.8, mlc-3, nspb-12, wht-1, trmt-10C.2, C56G2.22, akap-1, thoc-2, C56G2.15, rps-13, nfx-1, C16A3.15, let-716, mel-32, isw-1, sma-3, T07E3.4, rpn-6.1, panl-2, mir-2213, F31E3.9, F31E3.10, F31E3.2,
fubl-2, cwf-19L2, F56C9.8, F56C9.10, eco-1, hmg-4, T20B12.3, cup-5, bath-15, aco-2, grp-1, K06H7.7, hsp-12.2, phka-1, mrpl-18, atg-13, prp-8, C02F5.12, F10E9.20, F10E9.22, F10E9.5, F10E9.7, unc-116, sor-1, mrpl-32,
F42H10.2, ess-2, ZC21.12, C02D5.2, B0303.4, vps-33.1, mtss-1, zfp-1, F44E2.9, svop-1, famh-136, unc-32, ZK637.19, ZK643.2, ZK643.5, eif-3.D, R08D7.4, gst-1, C40H1.9, F54C8.7, vha-14, ZK1098.2, ced-7, hcp-3, 21ur-9360,
ech-6, panl-3, ZK632.12, K11H3.5, cyld-1, R10E12.10, ekl-6, nac-3, cor-1, div-1, nex-2, umps-1, M03C11.1, Y39A1A.t1, Y39A1A.29, dhs-11, orc-1, K11D9.8, W09D6.t1, W09D6.t2, W09D6.10, sls-2.15, fbxa-128, Y47D3A.14, aakb-2,
pen-2, T28D6.6, T28D6.11, xpb-1, elb-1, Y41C4A.11, Y41C4A.23, immp-1, Y56A3A.37, Y56A3A.38, arx-3, pifk-1A, glel-1, zip-12, Y75B8A.63, his-72, Y39E4B.10, F56A8.9, nas-1, T12D8.5, intk-1, rcat-1, pat-6, F41A4.t1, F41A4.3,
Y55F3AM.9, znf-782, W09G12.7, hxk-3, Y41D4B.17, nhr-92, ccm-2, egl-4, Y76B12C.6, T04C4.3, Y67D8A.9, W08E12.6, F42A6.6, vha-19, M57.t1, Y37E11C.3, wrt-5, W03D2.14, sars-2, chat-1, R08C7.17, R08C7.19, M01H9.4, M01H9.8, M01H9.9,
T22B11.7, cyc-2.1, 21ur-1855, 21ur-5006, 21ur-13380, 21ur-1940, mtrf-1L, W03F8.6, 21ur-3808, 21ur-8529, 21ur-13173, 21ur-971, 21ur-67, 21ur-11945, 21ur-12164, 21ur-5924, 21ur-11786, 21ur-15285, T12E12.6, 21ur-1351, 21ur-6078, 21ur-11543, 21ur-3446, 21ur-14540, 21ur-10155,
21ur-9930, 21ur-14200, 21ur-7504, fkh-7, 21ur-3187, 21ur-8481, 21ur-10079, 21ur-4106, C45E5.3, 21ur-1991, 21ur-13314, 21ur-3089, 21ur-7428, 21ur-3828, 21ur-11417, F44E8.43, F44E8.44, 21ur-79, 21ur-9408, 21ur-2073, 21ur-9319, 21ur-8830, 21ur-4977, 21ur-432, 21ur-6725,
21ur-14868, 21ur-3836, 21ur-3043, 21ur-15190, 21ur-7661, C49A9.10, dlc-5, Y73B6BL.277, Y73B6BL.31, tmed-13, 21ur-1520, 21ur-12193, 21ur-2048, bicd-1, 21ur-7676, 21ur-6599, cest-5.1, C01B10.9, hil-7, C01B10.45, C01B10.48, 21ur-7352, C01B10.49, lin-45, 21ur-12996,
tre-2, C06G3.3, cogc-2, klp-18, tin-9.1, ZC477.3, rde-8, skr-16, cap-1, R05G6.5, vdac-1, plc-4, R05G6.4, pam-1, dif-1, ima-3, F45E4.6, itr-1, nhr-8, klo-1, hcf-1, swd-2.2, mir-83, C06A6.9, cbpl-1,
Y42H9B.5, Y42H9B.8, Y42H9AR.4, 21ur-10379, F35H10.15, F35H10.16, nrfl-1, vha-17, pigc-1, F56D5.3, copb-2, F38E11.25, ethe-1, ndua-5, W09C2.7, amph-1, 21ur-15257, fat-4, mtr-4, mir-4934, npp-1, tbc-3, F32B6.13, F32B6.14, pyp-1,
gtbp-1, K08F4.3, K08F4.14, gst-3, K08F4.15, dhs-12, K08F4.13, copg-1, pxf-1, K04D7.8, K04D7.10, 21ur-15000, F13B12.15, Y43E12A.6, F13H10.3, mir-51, F36H1.17, skih-2, F54D1.6, his-63, his-64, F22B3.19, F12F6.11, F12F6.17, F12F6.1,
Y24F12A.1, ragc-1, gem-4, F38H4.12, F38H4.14, tag-30, VZK822L.2, ZK822.10, ZK617.11, ZK617.23, ZK617.26, F35G2.1, F35G2.19, marb-1, C42C1.12, C42C1.19, 21ur-14986, 21ur-10979, ZK795.2, ZK795.3, K08E7.t1, K08E7.11, K08E7.12, K08E7.13, ZK896.5,
21ur-13253, JC8.17, pqn-74, W02A2.9, Y62E10A.13, C08F11.13, 21ur-2161, 21ur-10990, 21ur-6874, iscu-1, 21ur-5262, 21ur-2090, 21ur-3615, 21ur-541, 21ur-3533, 21ur-14119, 21ur-4406, 21ur-3915, 21ur-6609, 21ur-11252, 21ur-6573, F52B11.5, 21ur-3528, 21ur-3402, 21ur-11168,
21ur-5750, 21ur-4044, 21ur-8615, 21ur-6862, sqrd-1, 21ur-936, 21ur-10600, 21ur-1984, F55B11.4, 21ur-3224, 21ur-11028, 21ur-916, 21ur-14429, 21ur-7402, tag-273, 21ur-10101, 21ur-14707, Y57G11A.225, 21ur-2040, 21ur-8524, 21ur-6561, 21ur-865, 21ur-12748, 21ur-3479, 21ur-12400,
21ur-7683, 21ur-14207, 21ur-11395, 21ur-14251, 21ur-4094, 21ur-3468, 21ur-8862, sec-61.A, 21ur-1506, 21ur-15701, 21ur-8564, 21ur-9115, 21ur-8450, 21ur-6544, 21ur-1263, 21ur-1350, 21ur-11573, 21ur-10676, 21ur-9523, 21ur-13350, Y73F8A.12, Y73F8A.13, 21ur-12504, 21ur-2237, 21ur-10205,
21ur-6721, 21ur-11966, 21ur-4222, 21ur-6866, 21ur-7610, Y105C5B.5, 21ur-2376, 21ur-8573, 21ur-14053, 21ur-6528, 21ur-13055, 21ur-1888, 21ur-12855, 21ur-13200, 21ur-7757, spig-12, Y7A9D.t3, 21ur-3939, 21ur-5331, 21ur-9329, 21ur-15176, Y7A9D.66, 21ur-3838, 21ur-13550, Y51H4A.25
